PMC8516798-mmc4.xlsx-GW6471 Treatment shHIF1a-GW Gene MASTL
Homo sapiens, Enrichr library Rummagene kinases

Study: PMC8516798
Set type: gene sets mined from supplementary tables of open-access papers
Resource: https://rummagene.com/

Genes (1553):
TTC22, GDA, SNTB1, SEL1L3, DNASE2, M6PR, APOA4, PRTG, IDH1, TRIM68, GATD3, ERAP1, NUCB1, KIF4A, TSC22D3, G2E3, CSF3R, L1CAM, UGT2B28, DNMT1, SNAI2, DBF4, CENPE, TNFAIP2, AGT,
STRA6, TMEM167A, RBCK1, IGFBP3, SEPTIN11, WEE1, VMA22, NCAPG, HNRNPM, SCUBE3, STAT2, NAA15, EPRS1, LBR, LY6E, CDX2, SELENOI, RNF19A, PPIB, HHEX, GAS2L3, PIP5K1A, ARNT2, AURKA, SERPINA5,
SMTN, RAP2A, IGF2, BGN, RASSF9, CDCP1, PRC1, SLC18B1, PPP2CB, GABRE, MLLT11, BCL2L11, RPL24, UGT2B11, HNRNPA1, KPNB1, RB1, VCL, TCERG1, GPC3, GLMP, IL17RE, CDCA8, INHBA, SLC16A13,
TMED10, RNF19B, SQLE, SEMA3E, FDFT1, DHFR, THSD4, DRAM1, GOLT1A, CBLIF, BRD7, SLC44A3, COCH, PLEKHH2, FLOT1, METTL3, RECQL, VASH1, CENPK, MTMR11, DSEL, EXOC3, MYO16, DOK4, HNRNPH3,
PHF1, ABCB1, SKA1, LMO7, PDZRN3, G6PD, PVR, EFNB2, TMEM127, EDN1, SLC1A4, SKP2, ST3GAL1, ILRUN, MXD1, PLEKHO1, KITLG, VRK1, DPYSL5, ANXA13, CLPTM1, CPA4, AMBP, PHF11, SAPCD2,
GOLIM4, PPP1R13L, TSPAN14, SFTPA1, ITGAV, TFAP2A, RETREG1, DDX21, TMEM37, IRF2, UGT2B15, VEGFA, NHSL1, GMFB, TMED4, MZT1, ADAMTS9, S100A2, LIMCH1, HPN, TEX15, RPL27A, BID, DHCR7, LZTS3,
SCGN, CALD1, EVPL, SCD, CDHR5, LRRN3, SP140, EBF4, CTSD, PIK3IP1, CRLF1, NQO2, CSRP2, RNF6, SERPINA6, FILIP1L, FOXM1, PIK3C2G, MARVELD3, SLC5A6, SIK1, FEN1, FGB, UBC, TIAM1,
CBFB, LIN28B, CD109, SRPRA, MVK, AKR1C2, TSPAN31, THBS1, SNRPD1, UNC93B1, CTSO, CXCL1, TRIM16, MAP3K4, AIG1, LTBP1, PDIA6, KRT4, CKAP4, F2RL1, SAMTOR, POGLUT1, DPP4, CKAP5, ADCY7,
ARHGAP40, HAS2, MCM7, HLA-DQB1, HEPH, ARHGEF26, CORO2A, EPHB2, CYP2C18, ELAPOR1, RCC1, TARDBP, HNRNPR, FIGNL1, CCDC97, FTH1, ADGRF1, CEACAM1, DDIT4, IL11, WNK4, C4BPA, SLC30A2, DDAH2, SEL1L,
HID1, HNRNPA2B1, ITGA11, CHST4, UBE2V2, AFP, NHSL3, ATP11C, SMARCA1, CKAP2L, AHCTF1, CAPRIN1, CD82, ADGRF4, FANCI, PYCR1, MEP1A, CYP24A1, CD63, KIF14, CACHD1, SEC61A1, CSDE1, CDCA7, STK38L,
RNF144B, DPY19L4, SOX6, FOXQ1, SPTSSB, MACF1, CBS, SPAG9, TMEM156, PCLO, RIF1, TARS1, VSTM2L, AP4E1, PTTG2, KIRREL1, TTYH1, PRPF8, CDC27, UBE2L6, GPRIN3, RBM47, SPACDR, PGK1, DIPK2A,
VWA1, NEURL1B, SDC4, FERMT1, SUCO, SMAD7, FZD1, COL12A1, NLRX1, LRRC4, VTN, RPL29, TMTC2, TGM2, QKI, KDM1A, VGLL1, SCN9A, AKAP12, MSN, MID2, RASD1, TLN2, SDCBP2, RND1,
MDK, TMBIM6, HIF1A, EFS, KNL1, ETS1, CLGN, PGD, COL3A1, ZG16, CDC25A, SUSD6, TMEM43, FAM3B, ANP32E, RANBP2, INCENP, SRSF1, YWHAG, SH3PXD2A, DOP1A, KRT6C, WDR91, PGM3, KIF1B,
CLIP4, PHF19, FBLN5, ALDH1B1, NFE2L1, MYL12B, NSUN2, NTN4, PTTG3P, SSR2, UBTD2, LGI4, MUC15, DMRTA1, CRABP2, WDHD1, FBLN1, GNS, PIK3C2A, S100A6, RDX, CALCOCO1, BLVRB, ZNF600, BICC1,
PCSK9, TSPAN1, RRBP1, MMP1, IFITM2, ORC1, DHFR2, GPR137C, LAMA1, DNAJB5, GJA1, KRT80, KIFC1, MFAP2, NAPA, VAMP8, NTRK2, FAM171B, USP1, MAN2B1, NIBAN2, NOLC1, ESPL1, TPD52L1, HMGB1,
KIF20A, ATP6V1B2, CERCAM, LOXL2, DNMT3B, ORAI2, BLM, SCEL, CYP1A1, WNK2, TFAM, PSG3, JUND, RPS18, SEMA4B, LOXL4, ABCA5, LIX1, COL4A2, STC2, MTCL2, JPT2, GPRC5B, WDR62, MBOAT2,
KPNA2, FARSB, PXDC1, EEF1A2, IFIT2, CDH17, MKI67, PDE4D, CIT, CDH2, SLC25A23, ATP2A3, NIBAN1, ITGA9, CHP1, PLCXD3, PRSS1, PLCXD1, DHRS3, PCLAF, SAT1, EEF1A1P5, CLDN7, SPPL2B, PPARG,
UBALD2, PARP14, TONSL, EPCAM, CBX5, CLIC5, FLII, HMGCS2, PDGFB, LARGE2, KIF11, RFC3, S100A14, MYL7, GABARAPL3, PAK5, APOBEC3D, ZNF524, RPL19, PAPPA, MTHFD2, TAGLN2, SLCO2A1, STARD4, SLC16A7,
TMEM176A, ITIH5, FAM167A, PARP9, MAP7, CCDC88A, RNF213, DNAAF5, RNF10, TMPRSS4, AKR1B10, TGFBR1, MECOM, CCT5, SAA2, FICD, SERINC2, ODF2, RHOU, CCNE1, DICER1, ALDH2, PLEKHA2, POR, SORBS2,
UBE2C, GRK5, WHAMM, B3GNT3, EME1, CTSA, TAOK1, SMARCAD1, MINDY1, NLRC5, MIMS2, E2F2, TESC, C2CD4C, PSMD2, CLDN6, PFKFB2, NAP1L1, SLC44A4, TPM4, PLXNC1, LRRC17, PMEPA1, SRP9, COX7C,
KIF22, DGKH, TRAK1, MGST1, SASS6, PAFAH1B3, AMOTL1, SLC41A2, TRAF1, FADS2, SEPTIN8, MAD2L1, MASTL, RASGRP1, CYTH3, STXBP6, TIMP3, GADD45G, SLC35F1, ATXN2L, CX3CL1, MEX3A, GGT1, ASF1B, ARID5B,
TFDP1, PRODH, NARS1, TJP3, AHNAK, POGLUT3, UBASH3B, GLIPR1, TTR, GBP1, HACD3, PCSK2, CNN3, RBPMS, HMGA2, AFTPH, ABLIM3, MAPRE1, CHD3, AKR1B15, NPC2, NCS1, RAP1GAP, RPL13, NPPB,
NUP54, OS9, TTC39A, ALDH3A2, CDCA4, SLC16A2, XPOT, ITSN1, KLF9, NNAT, SOS1, CTSZ, MID1IP1, ANKRD9, TNC, HSD17B2, SPOCK2, HMGCS1, UBXN6, FBLIM1, UBAC2, ADAMTS12, RSPO3, TMEM120A, IGFBP5,
RALGAPA2, NEK10, GPRC5C, AGO2, CAMSAP2, TSPAN18, AK4P3, LIF, ST6GALNAC3, EPHA4, RIMS4, ARHGAP29, NHERF2, PEA15, TMEM97, PARM1, B3GNT7, DLAT, HNRNPA1L2, DBN1, GGTLC3, AMN1, MMP10, PLAT, SEMA3D,
CTDSPL, TBC1D9, NFIB, SMIM14, RAD51AP1, DSC3, DDRGK1, AFAP1L2, TEX264, DHCR24, WSB1, MAN1A1, WDR43, CHEK1, SLC17A4, SORBS1, CDH12, NHS, FDPS, SLC2A3, MRTFA, TBX3, CLCA1, SYNE1, COL4A5,
FKBP10, COTL1, SMO, TNPO1, DPF3, UGT2B10, TBCD, BAIAP2L2, TIMELESS, TNFRSF1B, F11R, AKR1C4, PITPNA, RARB, IFI35, RPL37, XPO1, PHGR1, NUP205, PCNA, CTIF, ALDH6A1, ARID3A, CEP70, RPL18,
CTSB, TINAGL1, REX1BD, LAMP1, TUBA1A, GSTP1, MYDGF, PHGDH, SVIL, DIO3, PDE5A, OLFM4, GRAMD1B, XRCC2, SEMA3A, ACE2, PTTG1, MAP1LC3B2, ALDH4A1, FAM107B, CEBPB, SMC4, PPBP, CXCL6, FAT4,
HSP90AA1, SLIT3, ARSB, BIRC8, PKDCC, KRT19, TOPBP1, PSG9, PPDPF, PTHLH, CYP26B1, DIAPH3, LCN2, PSRC1, SPNS2, CNTNAP2, PLS3, SERPINB6, POLA2, TOP2A, TRIP6, REG4, CACNA1D, HMGB3, IARS1,
NACA, PBK, OCLN, ATAD2, ALDH1L1, HUNK, TFPI2, ARHGEF10L, NES, A2M, PRKAA2, HM13, HMGCR, SEMA6A, RAI14, MTF2, MRTO4, ADRA2A, TPCN1, SLC39A14, WIPI2, ARSJ, OAF, MUC3B, CAPN5,
PKM, COBLL1, PIEZO1, MOB3C, ARID3B, IQGAP3, ELF5, LPIN2, TNFRSF10B, NREP, PRDM1, ASL, APOBEC3F, MBNL3, CCND1, ECE1, CNNM1, USO1, APOB, CXCL2, RPS12, APOA1, GSTA3, BMP7, MXI1,
KIF18B, GINS2, BMP5, LEFTY1, MCM8, G3BP1, CPB2, XRCC5, SLC7A6, DOCK6, RNF103, ATP5F1A, SMARCC1, CREG1, ANKRD13A, MYOM3, NCOA7, JADE1, NTM, SLC44A2, LGALS3BP, PAFAH2, SOSTDC1, RRP1B, PBRM1,
PCDH18, CNN1, APOL1, PAXIP1, BRPF3, IRF2BP2, CCPG1, SPRED1, RNF44, LAMB3, NAP1L4, DAAM2, DCAF11, PRICKLE1, PLEKHB1, CAD, POLE, PIGS, APOE, TM4SF4, TTK, UBA2, MCM2, EEPD1, TRO,
PHLDB1, ONECUT1, PSG6, SMUG1, GBP3, TSPAN12, ALDH3B1, FNDC4, IKZF2, AFDN, SHC2, TRIM28, ENPP5, FURIN, E2F7, HOXB7, ZXDA, KIF23, B3GALT5, ERCC6L, COL4A6, MUC20, PRSS2, CD9, MYL9,
UGT2B4, GLRB, CDK6, GASK1B, EPS8L1, ATP13A3, EBP, UBE2N, MUC4, UNC5A, SULF2, NOP58, CBX1, STAT6, EEF1A1, ENTREP3, SLC39A11, CSE1L, HK2, SCPEP1, ASPM, TAPBPL, CHAF1A, CER1, UPK1B,
SLC7A5, H2AZ1, SEZ6L2, VPS28, PLK1, FLVCR1, NT5DC3, SLC16A3, PGM2L1, HNRNPA3, PANK1, IFITM3, GSTA2, DDOST, ATP1B3, PPIC, LSS, TNFRSF10D, VWA8, KATNAL1, PTGFRN, GP2, COL5A2, FGA, ACSL4,
PALLD, PTPN14, KLHDC7A, RAB37, RAB6B, TOM1, SCARB2, CDK1, SOD3, ZNF493, BAMBI, ABCG1, ANK2, SAMD14, SH3PXD2B, AKR1C3, CLCN5, NETO2, PPP2R1A, FAIM, CDKN1A, NAMPT, UTRN, LAMC1, TPP1,
ITGB1, MPDZ, SECTM1, HOGA1, CADM1, TMED8, DPY19L1, ANLN, NPC1L1, POC1A, ALPK2, NASP, ARFGEF3, SLC22A15, XIAP, TRIM24, LETMD1, BTG1, STX3, PSAT1, SEC11C, GGTLC2, PLAUR, CCDC9B, MAST2,
APOL6, HYOU1, USF2, CCAR1, NUDT15, CAV2, RAMP1, TGFA, MCM6, NT5DC2, TAGLN, TYMS, PLXND1, RUSF1, SULT1B1, C1S, SRRT, CPT1C, NUP107, MMP7, KRT7, RBMX, CEP152, DHDDS, PLA2G6,
AIF1L, SPARC, PGBD5, ANKRD52, SS18, ACTN1, ANGPTL4, ORM1, AFAP1, TAF10, RAPGEF3, DUOXA2, FSTL1, APOBR, DSTN, UBE2NL, TMPO, BUB1B, TJP2, IFITM1, GSTA1, FIBIN, EPB41L2, CERS6, CYP2S1,
GPC6, SLC43A3, CSPP1, WNT5A, IL1R1, TGFBR3, DEFB1, ABCC3, IGDCC3, SULT1C2, PRR11, PAICS, GFRA1, TNFRSF10C, R3HDM1, P4HB, MYH9, CYSTM1, PTPRD, MCM4, DIXDC1, NBR1, CAVIN2, SPINT2, APCS,
PDGFA, PGM1, SHROOM1, SEMA6B, KDM6A, KRT23, CELSR2, MYL12A, PSMB10, ZBTB7B, MVD, LIMD2, LYPD1, NDC1, PPAT, LIPC, PRDX3, SLC7A1, RETSAT, TACC3, PCDH17, CPNE8, LNX2, EIF4A2, MRAS,
AK4, TNFAIP3, SPINT1, NCAPH, NEU1, FLNC, SAA1, BLTP2, TMC5, MELK, GINS1, CHST11, SLBP, APBA2, LIN52, MAP1LC3B, ASS1, RAB38, SP1, CTNND1, IGFBP1, SP100, CCDC86, STC1, PRSS3P2,
KCND2, DAZAP2, RRAGD, SLC38A4, ZNF532, HP, HMMR, TXN, CYP4V2, CEMIP2, PSAP, NUP210, GSTK1, TRADD, CCNF, RCN2, HPS1, UCP2, EFR3B, ERGIC3, ZBTB24, SEC23A, CPQ, EFNA5, MEST,
TPX2, GJC1, BHLHE41, MAP3K20, CNPPD1, APOA2, KIF5C, EEIG1, MALT1, APOC3, DPP7, ITGA5, CENPF, COL8A1, IPO7, PKHD1, GGT3P, DLGAP5, HS6ST2, GMPS, HEBP2, CASD1, NUCKS1, PLCG2, CDC42EP1,
FANCA, MMP9, AP1S2, MSRB1, TRIP13, CTDSP2, VEGFC, NRP2, CITED4, ZHX3, DENND2A, SPAG5, APOBEC3B, CKAP2, ASGR1, GABRP, MYBL2, IPO9, HJURP, HAPLN3, CGA, ALG2, SPDL1, PLSCR1, SUMF2,
RGS2, BTC, UGT2B7, LAMP5, ZXDB, RAB43, CFTR, ARPC1A, HS1BP3, SHROOM2, MOAP1, KCNH7, PRSS22, CEACAM7, LTBR, TUBB, TMBIM1, ZWILCH, APOL2, HS3ST3B1, SPRING1, LMNB1, GLIS3, FZD3, MPST,
RPS8, SERPINA1, SLC39A10, KRT81, SMC1A, CASP4, ITPR3, BPNT2, ZBED3, VTCN1, IGF2BP1, LRRC8C, MPZL2, CCNA2, MET, TUBA1B, RPL12, UGT2B17, NUAK2, GTSE1, NRARP, ASNS, KNTC1, CCNB1, GTF3C4,
SNN, OSBP, CTDSPL2, PRSS12, ACSF2, LTB, UCHL1, KIF4B, FGL1, IDH2, PEG10, PXDN, CYP3A5, PSG1, CASP5, STX7, FER1L6, DPYSL3, RPL31, MOB1B, DARS2, SPP1, GBP2, ITGB8, QSER1,
COL4A1, SRSF5, HPR, PDE3A, HNRNPA1L3, CTBP2, TMC4, F10, ALDH5A1, GPM6B, SLC4A4, FTL, AKR1C1, FUT9, TRHDE, MSI2, TWSG1, CTPS1, GOT1, SMC2, HLA-DQB2, ADAM12, RAB17, EAF1, TBX18,
POLQ, ICMT, RPLP0, ASCC3, ANXA11, KRT6B, CCT6A, BNIP2, S1PR3, ZMAT4, CYFIP2, TBC1D22A, GGT2P, SP140L, SCARA3, NUS1, HELLS, SORL1, E2F8, ECT2, CHCHD10, RRM2, RPLP2, IGF1R, PIK3R3,
DNAJA1, WWP2, CLDN10, CAMSAP1, SFTPA2, TNS4, ZNF462, PAQR9, HS3ST1, PSG4, GRB10, SRSF2, CDIPT, AURKB, SIL1, CCDC28A, RBMS3, PRPS1, MAFF, ITM2B, GNB2, KIF15, PLK4, MCM3, ARVCF,
CENPN, DESI1, TRIM16L, CREB5, CRACR2A, CXCL5, SHH, RPL13A, TNFRSF10A, HSPB1, CCT2, PCDHA10, PIMREG, ERLIN2, GRN, BCAT1, MUC3A, CDX1, SRSF7, MGAT5, TNFRSF19, XBP1, SLC2A14, ICA1, AKAP5,
E2F1, CDH11, POLR1G, EVL, SOX11, TBC1D8, VKORC1L1, RHOF, SRSF3, SLFN13, PDPN, FN1, FGFR2, HSP90AA4P, JAG1, BCAP31, AMOT, SPINK1, EXO1, AKT3, SUV39H2, PLEKHS1, SYTL2, IDUA, SPTBN2,
PSME4, RMND5A, BUB1, BACH2, MSMO1, PRSS3, CLDN2, CCNB2, RHOBTB3, PLAAT3, CEACAM5, TGOLN2, IFNGR1, PLPP3, GTPBP4, PDGFD, DEPDC1, AZIN1, ELOVL6, DNAJB1, PSG7, SACS, VAT1, SLC20A1, PURB,
CRYL1, CXCL17, HSD17B11, ADAM19, SLFN11, MBOAT7, DNA2, TENM3, SERBP1, VEPH1, RRM1, BNIP3, SLC4A7, CLCN4, PLAU, GCNT4, AKR1D1, FADS1, STK17B, AKNA, HRK, ERICH5, RBP1, NSD2, CHRDL1,
DHRS9, CEACAM6, COL6A1, KNG1, EZH2, ARHGAP11A, DTX1, APOBEC3H, ELF4, SCN1A, GFPT1, CUL9, NAE1, THBS2, SEMA3C, GPR108, BICDL2, ADGRG6, AGFG2, USP9X, MLEC, PTGR1, HOXB6, GJB1, GAS7,
NOP53, PKN3, SYT13, MAPK6, MYO5A, CHMP2A, VIM, KRT6A, APOBEC3G, SLC2A2, ASAH1, HIP1R, CEP78, MARCHF9, SEMA7A, KLHL25, STMN1, ITGB6, KIF2C, SLFN5, PYGO1, CNBP, RHBG, EWSR1, RRAGC,
ENC1, RFC5, CCT7, DSG2, LGALS8, B4GALT6, DUSP5, DEK, CTNND2, FBXW4, KCTD12, RTKN2, EXTL2, SKIL, SLC12A2, SERPINE1, TIPARP, FRMD6, RHOV, AMFR, CDC45, HBP1, PDIA4, SLC6A16, VMA21,
PROSER1, GUCD1, FER, EEF2, ALDH1A3, ANKRD1, IPO5, ARHGEF37, GCNT3, NPFFR2, JAM2, SSR4, GLDC, EPS8L3, SHANK2, PNPLA3, RACK1, FRAS1, STARD10, HELZ, GABARAPL1, KCNS3, DNAJC9, SCNN1A, CANX,
PPFIBP1, SGO2, GPR157, DCBLD2, COX5B, MUC13, CDC6, NAALADL2, DKK1, VWA5A, FGFBP1, TLE5, KLF7, MCM5, BIRC3, ORM2, CYP2B6, F2, GSTA5, CDR2L, CTDNEP1, RFWD3, RPLP0P6, ILDR1, THTPA,
HNRNPH1, LAMP2, TTC9, NUP98, PNPLA2, SHFL, FBXL5, TNS3, FUCA1, FAM50B, GRB14, CERS2, PSG8, TPM1, GPX2, SF3B3, TICRR, BIRC5, ACAT2, UACA, PGPEP1, SGPP2, PRKDC, CENPH, BLCAP,
TIMP2, TMEM59, SERPINE2, RAB25, TFDP3, TMEM63B, TRIM69, CXCL3, SERPING1, EMP2, HAVCR1, NCALD, PAPLN, HKDC1, KRT5, ZWINT, SULT1E1, APLP1, ARMC1, ERLIN1, GGTLC1, KRT15, MAGI1, PARP1, HNRNPK,
ACSL1, CDC20, JPT1
